GO term: hindgut morphogenesis
Species: Drosophila melanogaster
Database: Gene Ontology annotations
Description: The process in which the anatomical structures of the hindgut are generated and organized.
Identifier: GO:0007442
Parent terms: is a anatomical structure morphogenesis; part of digestive tract morphogenesis; part of hindgut development
Child terms with annotated genes: embryonic hindgut morphogenesis (49)
Aspect: biological process
Evidence codes: IEP expression pattern; IMP mutant phenotype; TAS traceable author statement

Genes annotated directly (17):
- upd1 (unpaired 1): involved in, IMP PMID:12441298
- hop (hopscotch): involved in, IMP PMID:12441298; IMP PMID:14654218
- wg (wingless): involved in, IMP PMID:11231061
- hh (hedgehog): involved in, IMP PMID:11231061
- drm (drumstick): involved in, IMP PMID:11784087; IMP PMID:12117814; IMP PMID:12441298; IMP PMID:9927461
- dome (domeless): involved in, IMP PMID:12441298
- cad (caudal): involved in, IMP PMID:9609826
- bowl (brother of odd with entrails limited): involved in, IMP PMID:11784087
- thr (three rows): involved in, IMP PMID:9927461
- kug (kugelei): involved in, IMP PMID:15047711
- Stat92E (Signal-transducer and activator of transcription protein at 92E): involved in, IMP PMID:12441298; IMP PMID:14654218
- byn (brachyenteron): involved in, TAS PMID:10512197; IEP PMID:7958884; IMP PMID:7958884
- rib (ribbon): involved in, IMP PMID:9286684; IMP PMID:9806782
- D (Dichaete): involved in, IMP PMID:10753518
- raw (raw): involved in, IMP PMID:9806782
- lin (lines): involved in, IMP PMID:11784087; IMP PMID:12117814
- dpp (decapentaplegic): involved in, IMP PMID:11231061

Further genes annotated to more specific terms (39):
- vkg (viking)
- Rho1 (Rho1)
- ase (asense)
- Pvr (PDGF- and VEGF-receptor related)
- zip (zipper)
- fand (fandango)
- cv-c (crossveinless c)
- SPARC (Secreted protein, acidic, cysteine-rich)
- Dad (Daughters against dpp)
- pim (pimples)
- svp (seven up)
- trh (trachealess)
- tnc (tenectin)
- barr (barren)
- spi (spitz)
- shn (schnurri)
- Smurf (SMAD specific E3 ubiquitin protein ligase)
- put (punt)
- rho (rhomboid)
- twi (twist)
- crb (crumbs)
- ecd (ecdysoneless)
- N (Notch)
- fkh (fork head)
- Pvf1 (PDGF- and VEGF-related factor 1)
- Kr (Kruppel)
- EcR (Ecdysone receptor)
- kkv (krotzkopf verkehrt)
- pnt (pointed)
- l(1)sc (lethal of scute)
- ct (cut)
- odd (odd skipped)
- sob (sister of odd and bowl)
- pbl (pebble)
- S (Star)
- ac (achaete)
- sna (snail)
- crn (crooked neck)
- Egfr (Epidermal growth factor receptor)
